Organism: Homo sapiens
Source: ChEA3 tissue library, lung
Content: genes co-expressed with the factor in samples of this tissue

Co-expressed genes (300):
NIP7P2 UBE2CP4 RP11-302F12.4 RP11-192C21.3 PRPS1L1 RPS3AP32 CTC-507E12.1 KRT18P64 RPL5P28 RP11-256G5.1 RPL23AP20 RPL6P30 AC010150.1 AC093716.1 RP11-280O24.3 RPL5P18 SNRPGP15 CTB-47B8.5 RP11-341G5.2 AC002310.10 RP11-115L11.1 IL9RP3 OR5H6 AC109815.2 NDUFA5P10
AC010904.1 SLC25A14P1 COTL1P2 PNKDP1 RP11-136H13.2 FAM86B2 RP11-411G2.1 NPAS4 RP11-697E2.12 CCT6P4 ATP5PDP1 CTD-3105H18.5 MTCO2P23 MTCO3P31 FAM204BP SNRPGP5 RP11-566K19.8 RPS26P6 RP13-228J13.6 PSMC1P8 RP11-132G19.3 RP11-557F20.2 ALKAL1 IDI2 RP11-158M2.6
LRRC73 FGF1 HMGB1P48 RPS10P28 RP11-459A10.1 RP11-832N8.1 RP11-760D2.7 SLC25A35 GUSBP12 RP11-178D12.2 RP11-142L4.3 RP11-455B2.9 KRTAP2-4 ZNF603P CTC-484M2.1 RPL7P59 OR4G2P RP11-397G5.2 SLC26A7 CTC-563A5.4 AK4P6 DIO3 RP4-597J3.1 MTCO3P10 RP11-1018J11.1
TXNP5 RP11-1217F2.21 PRAMEF19 SLC25A3P2 CHEK2P2 OR8S1 KRT8P7 NPM1P18 FAM185BP ERVV-2 ARIH2P1 TP53TG3GP COX7CP1 PPIAP16 CTC-458A3.1 RP11-251G23.2 GTF2IP23 RP11-272L13.4 TMEM26 ATP5MC1P6 RPL7P38 LYG2 DUX4L52 NPM1P48 RMDN1
HAPLN1 ADAMTS7P1 AC069257.6 TPT1P2 FTLP15 XXBAC-B562F10.12 EIF3LP3 SLC68A2P LA16C-306E5.1 FGF7 RP3-336K20__B.2 TMEM221 HSP90AB3P UBA3 SLITRK3 RP11-178C3.7 STBD1 NDUFB4P1 NDUFC1 ADRA1D PLPP7 EIF4BP8 UBE2HP1 APOOP5 ARF4P1
RP11-343B22.2 NIFKP6 RP3-412A9.15 GAPDHP58 RP11-561N12.1 RP11-745A24.2 RP11-25H11.1 FXNP2 VN1R83P TAS2R2 MYOZ2 RP4-682C21.2 AIFM3 PADI2 RNASEL RP11-419M24.5 SMIM7 BPGM RPS15AP40 DPM1 RP11-815J4.7 CIMIP2C PAX6 ZPLD1 HSPB1P1
PPP1R14BP2 GEMIN8P4 NPM1P6 DDX6P2 ZNF738 WFDC11 BANF1P3 RP11-327P2.7 LIMS4 NUDT13 XPOTP1 BHLHE23 PAICSP4 RP11-161H23.8 REM2 TMEM240 RP11-51F16.8 MRPL50P1 HOXA2 MYL12B FGF4 RP11-666A20.3 KERA RP4-682E18.1 HTR3B
NMD3P1 CTD-2561J22.2 RP11-1217F2.19 WI2-2334D6.1 ST13P19 RRP8 RP11-276H19.4 KCNS1 RP11-288G3.3 RP11-274J15.2 GCG GS1-600G8.4 CRISPLD1 GTF2IP9 NUDT10 MMGT1 AL137860.1 CTD-2319I12.9 RP6-24A23.6 NACA2 KRTAP21-1 SYPL2 HMGB1P16 LRPAP1 RP3-481A17.1
TAF11 GSTT1 RNF5 EEF1A1P6 PRR27 ZNF849P OR4C10P PCID2 SPTSSB ALDH1B1 SOX10 RPS2P41 RP11-290L7.5 MGAT4D AL135791.1 RPS26P47 RFTN1P1 FAM217A HMGN2P35 TOMM20L NPY1R SLC7A10 EGLN1P1 ZNF695 GRHL1
RP11-626K17.2 HSBP1P2 OXGR1 CLDN10 CTC-340A15.1 RP11-433B3.1 RP11-57C13.5 PPP1R1A RP1-151B14.9 PRAC1 PRLR OR7E156P RPL21P129 KB-1683C8.1 RPSAP63 RP11-553P9.1 RBMXP2 SOX8 BNIP3P32 PPP1R1B RP11-309L24.4 IGKV1OR9-2 TTYH1 RPL14P1 PTGER3
C18orf54 RP11-745A24.1 RP11-368J21.4 CDY12P CDY13P TLX1 RP11-383G10.3 NKX1-1 RP11-464I4.1 CREB3L4 SEPTIN14P8 RP5-1028K7.3 OR7E140P FOXC1 RP11-693N9.1 MANSC1 CNIH3 CTCFL CTD-2583A14.1 IMP3P1 HMGA1P8 ACRV1 SLC6A11 RP3-481F12.1 BMS1P15
IRS4 EPHB3 SPDYA EEF1GP3 AC093850.1 RP11-326C3.4 RP11-529H22.1 CNN2P12 ROPN1B RARRES2P9 CLPSL1 METAP1D PPIAP25 RP11-134K13.2 RP11-829H16.1 RP4-756H11.4 RPL7P51 ZNF217 UBE2L4 CTD-2108O9.4 TESMIN KRT18P65 RPSAP52 YWHAZP5 RPL13P2

Transcription factor: ZNF98 (zinc finger protein 98)
